Gene list: endoplasmic reticulum quality control compartment
Species: Homo sapiens
Database: Harmonizome dataset COMPARTMENTS Text-mining Protein Localization Evidence Scores
Description: A subcompartment of the endoplasmic reticulum in which proteins with improper or incorrect folding accumulate. Enzymes in this compartment direct proteins with major folding problems to translocation to the cytosol and degradation, and proteins with minor folding problems to the ER, to interact with chaperon proteins. (Gene Ontology, GO_0044322)
Set type: cellular component
Association: protein-cellular component associations from automated text-mining of biomedical literature
Measurement: association by text-mining

Genes (31):
- OS9 (OS9 endoplasmic reticulum lectin)
- ERLEC1 (endoplasmic reticulum lectin 1)
- CANX (calnexin)
- SYVN1 (synoviolin 1)
- EDEM1 (ER degradation enhancing alpha-mannosidase like protein 1)
- DNAJB12 (DnaJ heat shock protein family (Hsp40) member B12)
- BCAP31 (B cell receptor associated protein 31)
- DNAJB1 (DnaJ heat shock protein family (Hsp40) member B1)
- DNAJC10 (DnaJ heat shock protein family (Hsp40) member C10)
- MARCHF6 (membrane associated ring-CH-type finger 6)
- DERL1 (derlin 1)
- PACS2 (phosphofurin acidic cluster sorting protein 2)
- UGGT1 (UDP-glucose glycoprotein glucosyltransferase 1)
- RAB32 (RAB32, member RAS oncogene family)
- BSCL2 (BSCL2 lipid droplet biogenesis associated, seipin)
- SEL1L (SEL1L adaptor subunit of SYVN1 ubiquitin ligase)
- CFTR (CF transmembrane conductance regulator)
- ERN1 (endoplasmic reticulum to nucleus signaling 1)
- OSBP (oxysterol binding protein)
- GNRHR (gonadotropin releasing hormone receptor)
- AMFR (autocrine motility factor receptor)
- PIK3C3 (phosphatidylinositol 3-kinase catalytic subunit type 3)
- CALR (calreticulin)
- GPR162 (G protein-coupled receptor 162)
- UBE2K (ubiquitin conjugating enzyme E2 K)
- UBE2S (ubiquitin conjugating enzyme E2 S)
- VCP (valosin containing protein)
- PML (PML nuclear body scaffold)
- EIF2S1 (eukaryotic translation initiation factor 2 subunit alpha)
- ARF1 (ARF GTPase 1)
- HSPA8 (heat shock protein family A (Hsp70) member 8)
